positive regulation of developmental growth (GO:0048639)
Caenorhabditis elegans, WormEnrichr library GO Biological Process AutoRIF Predicted zscore

Set type: genes predicted for the term from their co-expression with genes already linked to it

Genes (200):
sma-9, aex-3, tmc-1, bam-2, magi-1, cst-2, C34F6.10, plc-1, myrf-2, unc-16, gid-2, deb-1, mca-3, twk-2, unc-103, scd-1, nlg-1, B0198.3, ncx-2, R03H10.2, madd-2, pef-1, lin-14, F07C6.4, frm-3,
K05F1.6, unc-82, fln-2, apa-2, daf-3, exc-5, lrk-1, tax-6, gap-1, tag-278, T13H5.1, ddr-1, unc-10, nrx-1, W06H8.6, nhr-119, mrp-1, unc-36, acy-3, egl-2, Y75B8A.6, dlk-1, F32B5.7, daf-8, rig-1,
jac-1, dyn-1, sem-4, daf-4, egl-44, gck-4, mig-39, tol-1, C24A8.6, Y43F8C.3, F39C12.1, vab-10, rga-9, atgp-1, pac-1, daf-5, ist-1, zfp-1, Y39G10AR.11, sea-2, mgl-2, attf-4, che-3, T23F2.2, mef-2,
frm-5.1, ace-2, pry-1, tpa-1, ptp-1, klc-2, dnbp-1, slo-1, sup-37, rig-3, rpm-1, smp-1, lst-6, lin-59, hlh-30, par-1, egl-15, bug-1, camt-1, exc-7, spc-1, plx-1, H10E21.5, alg-1, kin-29,
gfrl-1, gbb-1, kin-2, gpb-1, ldb-1, spv-1, ptp-3, mdt-15, shn-1, F46G10.2, egl-19, unc-49, unc-83, unc-2, hda-4, rbc-1, C11E4.6, daf-19, nlr-1, unc-53, wdr-62, tps-1, mnk-1, olrn-1, mpz-1,
unc-26, nsy-1, soc-2, klp-4, unc-13, cdh-1, egl-30, inx-1, cbp-1, cfi-1, unc-51, unc-33, fmil-1, jph-1, egl-8, mig-38, plx-2, F43B10.1, unc-68, dip-2, ncr-1, pitp-1, clc-8, mlk-1, inx-10,
zoo-1, tln-1, rgs-6, F26F12.3, zfh-2, toe-4, gei-8, frm-7, dep-1, hlb-1, M02E1.1, lev-10, egl-10, akap-1, K02A6.3, let-756, kpc-1, lin-17, hif-1, vps-50, set-16, unc-44, toca-1, zag-1, Y54G2A.26,
R04E5.8, F10G8.8, blmp-1, mml-1, ZC190.4, unc-34, unc-73, dyc-1, wdfy-3, F28C1.3, nhx-4, nhr-88, syg-1, dgk-1, tub-2, Y64G10A.7, K10C3.4, dys-1, T28D6.4, ten-1, K09F5.6, let-526, adm-2, miz-1, unc-70
